microRNA set: ACOX2
Species: Homo sapiens
Database: miEAA, miRTarBase mature

microRNAs (1):
hsa-miR-26b-5p
